pyruvate biosynthetic process
Escherichia coli K-12, Gene Ontology annotations

The chemical reactions and pathways resulting in the formation of pyruvate, 2-oxopropanoate.

Identifier: GO:0042866
Synonyms: pyruvate anabolism; pyruvate biosynthesis; pyruvate formation; pyruvate synthesis
Parent terms: is a pyruvate metabolic process; is a monocarboxylic acid biosynthetic process
Aspect: biological process
Evidence codes: IEA electronic annotation

Genes annotated directly (1):
- ubiC (chorismate lyase): involved in, IEA
